EPI-2120-1 ()
Homo sapiens, Harmonizome dataset NURSA Protein Complexes

Set type: protein complex
Association: protein-protein complex associations by identification of protein in complex recovered using IP-MS
Measurement: protein complex by immuno-precipitation followed by mass spectrometry

Genes (37):
- ACADVL (acyl-CoA dehydrogenase very long chain)
- ACTB (actin beta)
- ADAM15 (ADAM metallopeptidase domain 15)
- ANLN (anillin, actin binding protein)
- ANP32CP (acidic nuclear phosphoprotein 32 family member C, pseudogene)
- ANXA2 (annexin A2)
- ATP5F1B (ATP synthase F1 subunit beta)
- BEND3 (BEN domain containing 3)
- DDX39A (DExD-box helicase 39A)
- EEF1A1 (eukaryotic translation elongation factor 1 alpha 1)
- FHL3 (four and a half LIM domains 3)
- HSP90AB1 (heat shock protein 90 alpha family class B member 1)
- HSPA1A (heat shock protein family A (Hsp70) member 1A)
- HSPA5 (heat shock protein family A (Hsp70) member 5)
- HSPA8 (heat shock protein family A (Hsp70) member 8)
- HSPB1 (heat shock protein family B (small) member 1)
- IRF2BP1 (interferon regulatory factor 2 binding protein 1)
- IRF2BP2 (interferon regulatory factor 2 binding protein 2)
- LMNA (lamin A/C)
- MAD1L1 (mitotic arrest deficient 1 like 1)
- METTL3 (methyltransferase 3, N6-adenosine-methyltransferase complex catalytic subunit)
- PCBP1 (poly(rC) binding protein 1)
- PCBP2 (poly(rC) binding protein 2)
- PRDX3 (peroxiredoxin 3)
- RABGAP1L (RAB GTPase activating protein 1 like)
- RPA2 (replication protein A2)
- RUVBL1 (RuvB like AAA ATPase 1)
- SET (SET nuclear proto-oncogene)
- SREBF1 (sterol regulatory element binding transcription factor 1)
- TMEM200B (transmembrane protein 200B)
- TUBA1C (tubulin alpha 1c)
- TUBB (tubulin beta class I)
- TUBB2A (tubulin beta 2A class IIa)
- TUBB3 (tubulin beta 3 class III)
- TUBB4B (tubulin beta 4B class IVb)
- TUBB6 (tubulin beta 6 class V)
- VIM (vimentin)
